# Constitutional megaloblastic anemia with severe neurologic disease ORPHA:319651

Organism: Homo sapiens
Source: Enrichr library Orphanet Augmented 2021
Set type: genes associated with a disease
Resource: http://www.orphadata.org/

Genes (101):
TROAP, TPX2, NDC1, BRCA1, SPC24, SKA3, PAICS, TOP2A, PBK, KIF2C, KIF11, NCAPD2, BUB1, DSCC1, TMPO, NCAPG, CENPF, TTK, TICRR, PLK4, AURKB, RRM1, CDC6, MCM10, BIRC5,
ZWINT, CDCA8, SMC4, MCM7, NUF2, CHEK1, POLQ, KIF20A, RAD51AP1, MCM2, BUB1B, KIF18B, PCLAF, KNL1, DEPDC1B, NUSAP1, NCAPG2, CDK1, CHAF1A, DEPDC1, MCM3, CLSPN, TEDC2, KIF4A, CENPH,
DLGAP5, ERCC6L, GINS2, MCM4, OIP5, TIMELESS, PRC1, FOXM1, CEP55, EME1, CDC20, CCNB2, MAD2L1, CKAP2L, CDCA5, ASPM, FANCI, KIFC1, MND1, GTSE1, CDCA2, NEK2, RFC5, RAD54L, CDC25C,
AUNIP, PLK1, CCNB1, ORC1, CDC45, SPAG5, NCAPH, CCNA2, SMC2, CENPU, KIF15, RRM2, DHFR, CDC25A, HMMR, TYMS, CDCA3, KIF23, DTL, ARHGAP11A, UHRF1, HJURP, GINS1, EXO1, RFC3,
CENPA
